MP:0002639 micrognathia
Mus musculus, Enrichr library MGI Mammalian Phenotype 2017

Set type: genes associated with a phenotype

Genes (55):
Ap2b1, Atmin, Baz1b, Cacna1s, Cyp26b1, Cyp51, Dctn5, Dhrs3, Dlx5, Dnah11, Dnah5, Dock1, Dph1, Drc1, Dvl3, Dync2h1, Ednra, Fbln1, Fras1, Ift27, Itgb1, Kat6a, Tbx1, Lmna, Lrp2,
Mks1, Atr, Mmp21, Myh10, Nabp2, Otulin, Otx2, Pdgfrb, Pgap1, Pigv, Plxnd1, Prdm16, Prickle1, Pkd1, Ptk7, Qsox1, Robo1, Satb2, Sc5d, Sh3pxd2b, Six1, Slc27a4, Smarca4, Sox9, Sufu,
Trappc10, Trps1, Wnt5a, Zic5, Zmpste24
